# germ-band extension

Organism: Drosophila melanogaster
Source: Gene Ontology annotations
Aspect: biological process
Evidence codes: IDA direct assay; IMP mutant phenotype

Elongation of the germ band on the ventral side of the embryo, accompanied by a halving in width. The elongation process pushes the posterior midgut invagination closed and compresses the amnioserosa further.

Genes annotated directly (10):
- 5-HT2A (5-hydroxytryptamine (serotonin) receptor 2A): involved in, IMP PMID:10495273
- baz (bazooka): involved in, IMP PMID:15030758
- cad (caudal): involved in, IMP PMID:9609826
- eve (even skipped): involved in, IMP PMID:15030758
- Hn (Henna): acts upstream of, IMP PMID:17376153
- mys (myospheroid): involved in, IMP PMID:21089076
- Ptp61F (Protein tyrosine phosphatase 61F): involved in, IDA PMID:9256342
- Rho1 (Rho1): involved in, IMP PMID:9428514
- RhoGEF2 (Rho guanine nucleotide exchange factor 2): involved in, IMP PMID:9428514
- run (runt): involved in, IMP PMID:15030758

Identifier: GO:0007377
Parent terms: is a embryonic morphogenesis; part of gastrulation involving germ band extension
